# ASH1L

Organism: Homo sapiens
Source: miEAA, NPInter mature

microRNAs (117):
hsa-miR-2110 hsa-miR-15a-3p hsa-miR-129-2-3p hsa-miR-548w hsa-miR-144-3p hsa-miR-1323 hsa-miR-302b-3p hsa-miR-583 hsa-miR-211-5p hsa-miR-656-3p hsa-miR-512-3p hsa-miR-21-3p hsa-miR-302a-3p hsa-miR-4311 hsa-miR-520f-3p hsa-miR-3148 hsa-miR-3150a-3p hsa-miR-548b-3p hsa-miR-204-5p hsa-miR-3125 hsa-miR-214-3p hsa-miR-548j-5p hsa-miR-513a-3p hsa-miR-2861 hsa-miR-376b-3p
hsa-miR-129-1-3p hsa-miR-3666 hsa-miR-1321 hsa-miR-323b-3p hsa-miR-202-3p hsa-miR-559 hsa-miR-98-5p hsa-miR-1908-5p hsa-miR-935 hsa-miR-520d-3p hsa-miR-497-3p hsa-miR-421 hsa-miR-3147 hsa-miR-130b-3p hsa-miR-23a-3p hsa-miR-410-3p hsa-miR-548h-5p hsa-miR-4295 hsa-miR-133a-3p hsa-miR-133b hsa-miR-499a-3p hsa-miR-302e hsa-miR-363-3p hsa-miR-372-3p hsa-miR-16-1-3p
hsa-miR-3144-3p hsa-miR-1302 hsa-miR-424-5p hsa-miR-32-3p hsa-miR-193b-3p hsa-miR-590-3p hsa-miR-4308 hsa-miR-31-3p hsa-miR-503-3p hsa-miR-630 hsa-miR-557 hsa-miR-548i hsa-miR-92a-1-5p hsa-miR-137-3p hsa-miR-875-3p hsa-miR-1324 hsa-miR-3166 hsa-miR-16-2-3p hsa-miR-2278 hsa-miR-922 hsa-miR-367-3p hsa-miR-195-3p hsa-miR-376a-3p hsa-miR-3179 hsa-miR-548d-3p
hsa-miR-507 hsa-miR-15b-3p hsa-miR-301a-3p hsa-miR-373-3p hsa-miR-4307 hsa-miR-302c-3p hsa-miR-149-3p hsa-miR-23b-3p hsa-miR-761 hsa-miR-625-3p hsa-miR-371a-3p hsa-miR-15b-5p hsa-miR-520a-3p hsa-miR-520b-3p hsa-miR-3191-3p hsa-miR-154-3p hsa-miR-136-3p hsa-miR-302d-3p hsa-miR-520e-3p hsa-miR-301b-3p hsa-miR-1276 hsa-miR-361-3p hsa-miR-454-3p hsa-miR-548n hsa-miR-663a
hsa-miR-4298 hsa-miR-548c-3p hsa-miR-486-3p hsa-miR-877-3p hsa-miR-4282 hsa-miR-10b-3p hsa-miR-520c-3p hsa-miR-548o-3p hsa-miR-631 hsa-miR-552-3p hsa-miR-185-3p hsa-miR-548a-5p hsa-miR-25-3p hsa-miR-1306-3p hsa-miR-92b-3p hsa-miR-1197 hsa-miR-130a-3p
